# ESR1-22446102-UTERI-MOUSE

Organism: Mus musculus (genes given as human orthologs)
Source: Harmonizome dataset ChEA Transcription Factor Binding Site Profiles
Set type: transcription factor binding site profile
Association: gene-transcription factor binding site profile associations from low-throughput or high-throughput transcription factor functional studies
Measurement: association by data aggregation

Genes (1477):
ERMP1, NR3C1, TP53I11, LRRC69, ENPP2, ECE1, NFE2L2, KLF10, CDH5, MRPL33, PIK3CB, ART3, PKDCC, CASR, POMGNT2, PTK2B, ADAMTS18, ST3GAL3, PELI2, GRAMD1B, DIPK1A, AP5S1, RUSF1, COL8A2, IGSF8,
IGSF10, ENPP6, SLC27A6, ZNF804A, IKZF2, TNFSF10, CNR1, RPH3AL, SNAPC3, THADA, HMCES, CALD1, CLDN23, SLC35C1, PHF14, PLEKHG3, RRAS2, ZC3HC1, CDK14, SEL1L, TUSC1, ZKSCAN2, RPS27L, SPTY2D1, LY86,
TNR, PDE4D, PGM5, ZNF423, DENND4C, TMOD1, COL4A6, TEF, ZNF503, SCYL3, FN1, HTRA1, CAP2, NUP210, FCER1G, PPP2R5A, TENM2, KATNAL1, SH3BP4, FBXL7, DDHD1, SYT1, MED4, GAB2, IL17D,
RAB31, DYNC1I1, SYTL2, SGIP1, KPNA2, NFATC2, CACNA2D2, LBH, CLIC4, ACTN4, NAGLU, CLDN10, CCDC71L, SERPINE2, SLC29A1, IFT122, FSTL1, PGF, RADIL, THBS2, NAV3, ARHGAP20, SIAH1, BNC2, PCNX2,
SLC38A1, GAL3ST4, GLRB, MGAT5, UGP2, RGMA, PISD, LDB2, CERT1, RASGEF1B, RYR2, RSPO3, RAP1GAP, MPPED1, MAP3K7, GLCE, RAMP2, SLC12A8, BCL9, RAP1GAP2, PRKCB, B3GLCT, ZNF358, TFAM, BCL2,
RYR3, PSD2, COLGALT2, ANKRD50, PARP8, POLR2E, LCLAT1, PRPS2, PRKD1, FGF9, GAS2, FAM114A1, TMTC2, CTC1, ARG1, METTL24, SVIL, TMPRSS2, PTBP2, AP3S2, ACTB, PREX2, CDH13, ROCK2, COX6C,
GBE1, GREM2, CARD11, ZC3H12C, DACT2, OAF, EDA2R, UBTD2, ITGB3, GPR156, NTF3, JAZF1, GOT1, HIVEP2, DOCK9, IPO13, TIAM2, A1BG, FAIM2, SYNE1, CDKN2B, CBX2, XDH, BMPER, BAIAP2L1,
AGTR2, RAI2, DYM, COL23A1, NCOR2, IL17RD, SCARA5, CEP120, MICALL1, PTGES, CDON, TOP1, MFGE8, RHBDD1, FARP1, LIMA1, NELL1, PMCH, EXOC4, FAM20B, IPO5, POSTN, CCDC171, DHX40, MC2R,
CRYL1, HNF4A, PDE8B, TYW1, TMEM106B, TM9SF2, COPS8, PXYLP1, ISOC1, SMOX, ZNRF2, EFCAB3, ANO1, HDIP1, PMEPA1, OGN, CTIF, SEMA3C, PLAC8, GPHN, ACVR2A, SLC35F1, CCDC63, TMCO4, GATA1,
SLC7A10, KXD1, OR13C8, MCU, TBX3, ACOXL, PRDM2, ZNRF1, TTLL5, SPN, LAPTM4A, CA12, LRRC52, HOXC6, PRRG1, PRKAG2, DSCAM, TOB1, ISLR, JPH4, HPGD, AEBP1, LRPPRC, THBD, DOCK7,
GSX1, ANO2, APBB2, FMOD, PSMD7, RABGEF1, PALS2, MYBPC1, MINAR2, CAPN13, MRPL22, INTS13, NCOA7, ANGPTL4, FER, ITFG2, GRIK4, SNX3, ZNF704, FXN, PRRX1, IRAG1, STAMBPL1, AMBRA1, LYST,
ERC1, TRERF1, PTPRM, TMT1A, LARGE1, IKBKB, TSPAN3, CEP128, SNX24, SFRP1, LDAH, CYP1B1, AK5, ASIC2, BCL6, CBFA2T3, GFRA1, GREB1, NTN1, PNOC, ADGRG1, MR1, YPEL2, MEIS1, MAF,
CTDSPL, USP24, TTC14, ACADM, SLC30A5, PSMA1, SF3B1, HNRNPLL, PRKAR2B, A4GALT, BMP4, GATAD2B, TRIQK, CEP112, MEX3C, TRAF3IP2, PARD3, STC1, GLIS1, VTCN1, ADAMTS3, SMOC1, HES1, ANK3, GULP1,
NEDD4L, BTBD10, JAG1, PDK4, ACAD8, PADI2, FAIM, LY6G6E, CPLX2, SRGN, SCARB2, ZNF281, FRMD4B, PITPNB, SLC6A2, DHRS7, CAMK1G, ADAM19, NAV1, BARX2, DDO, FLVCR2, PHC2, ZMYND8, STK39,
MAST4, HRH1, CNTN2, CPQ, PCP4L1, GSE1, TNRC18, HSPA12B, MBP, GAS5, DPP6, NXPH3, IGSF3, ETL4, MAP2K6, TCF23, ADAMTSL1, HEMK2, TRAM2, CA8, CCDC42, GRIA4, TUBA1C, HS3ST5, MAMDC2,
KCNH2, HS3ST3A1, TET2, NECTIN3, CLSTN1, P2RX4, BABAM2, RECK, ABCB1, GATD1, PRKD3, RHOBTB1, OPA3, PLA2G6, GYPC, ITPR1, MEGF9, MAPKAPK2, SPHKAP, CPED1, PDZRN3, NFKB1, ADAMTS19, SGMS1, ERC2,
THOC2, FMC1, DESI2, STK3, SHISA3, PAN3, GLIS3, PDE11A, MGMT, PIGP, CYTH3, SEMA5A, BICC1, FYN, BCAR3, DNAH11, CEP162, KALRN, PHACTR1, NEXMIF, C1QTNF7, HUNK, MMP19, GAS7, SERTAD2,
TBL1X, RNF182, ATP6V0C, FOXJ3, SUCLG2, MAP6, GCLC, RPS23, DYNLRB2, RBBP8, F11R, NFIL3, SLC25A13, RPS3, BANP, CYP27A1, AFF1, SULF2, PANK3, TMEM131L, SLC22A1, IQSEC3, DNER, TUT7, NDUFS2,
ZBP1, TGM6, FHIT, HDAC4, TBCE, GPRC5C, MRPS18A, ADCY5, BMP7, CRTC3, SETBP1, RNF144B, CELF2, AKNAD1, PJA2, NXN, ZDHHC1, ZBTB20, PPP1R3C, PTPRG, PXDN, IGFBP3, GALNT7, PDE7B, CSRNP3,
SH3BGRL, RBMS1, NPAS2, CCDC69, LITAF, MCTP2, SLC33A1, LUZP1, ABLIM1, MYOG, TMEM144, BLNK, PTK7, CNN3, AUTS2, AFF3, FABP9, OLFML1, SH3BP5, MPDZ, CSMD1, ARHGAP31, RGS3, MITF, LRFN2,
BACE2, PRXL2A, ADAMTSL3, OFCC1, ABR, AK2, ID4, P2RY14, GNG2, TMEM255B, PARVA, THSD4, TCF7L2, SH3PXD2A, USP36, FGGY, CYRIA, SYT6, ANKFN1, SYTL5, TRPS1, TNS1, SHLD1, ABHD12, LOXL2,
KDR, SLC7A1, PGGHG, SSH1, LAMA5, FNTB, CARD10, SMAD1, UGT1A10, KIFAP3, MTNR1B, KCNMB1, SNCAIP, SDK1, TANC1, KIAA1614, MMD, GPRIN3, PTPRF, LGALSL, MICAL3, LAPTM4B, SMPD3, TRABD2B, KRT8,
GALNT15, MLPH, CFAP161, NRG1, RBM25, SRP9, ADIPOR2, CDKN3, PRF1, SORCS2, BCAS3, ERLIN2, TPRN, BBOX1, KAT2B, TACC1, TNS3, KLHL26, SH3GL2, MED12L, PLD1, PPP2R5C, SPOCK1, FAM117B, LDLRAD4,
GPX3, RSAD2, TACC2, SCNN1B, PDE10A, GRAMD2B, MAP3K5, SPOP, NEK10, FRZB, SCD5, NCOA2, RS1, GPR39, BST2, PKNOX2, SLC45A1, FAM3B, CSMD2, ODF1, DAP, TOMM40L, RASEF, EPB41, MYRIP,
PRKAR2A, KIF3B, TGFB2, BTG1, RAB2A, TP63, CRMP1, ARID2, MAP2K4, FERMT1, MYH13, LAMA4, GALM, PLIN2, STARD13, NT5M, KIF26B, RFX3, PITX2, ATP2B4, SLC7A11, SCUBE1, GALNT17, PPP1R12B, BAHCC1,
SLC16A10, IMP4, FAM110C, GNE, MYH9, QPCT, ATP12A, OGA, LEPR, PCCA, RAP2B, SEMA3F, ARMC2, ADAMTS2, SMG6, CDC7, NIBAN1, DCUN1D4, SCAF11, CD86, PRLR, ADH1A, ZNF644, CMKLR1, FCGRT,
COL6A1, ADAMDEC1, TRIM52, KCNE4, SMAD5, GALNT11, PLEKHG1, ILF3, CDKN2AIP, TLE4, PTPN14, JAK2, ZEB2, MTCL1, FOSL2, ADGRG2, LUM, MYO6, CLEC14A, IL33, PDCD1LG2, RBPMS, ARHGAP18, TAGAP, FNBP1,
ABCA7, MAML2, AR, SIPA1L3, NEK7, GAREM1, AFAP1, PRDM1, BMP2K, PITRM1, PHF21B, PLEKHA8, FHL2, CGNL1, GFOD1, HDAC7, JARID2, GNA14, SEC24D, OXTR, ZNHIT6, RUSC2, FOS, PADI1, RASA3,
SOX11, FBLN2, SLC44A3, PALLD, CREBL2, SSR3, CIMIP1, THRB, ID2, CHRM3, STAT5B, FHIP1A, ARGLU1, C1QTNF3, KLF3, DGKD, NOG, FAM219A, FMNL1, TNFSF15, RESF1, TMEM260, ZMAT4, MYF6, LRCH3,
MYOF, ST3GAL5, KHDRBS3, RXFP2, CD320, DNAJC15, NHEJ1, SLC24A3, SLC27A2, MED24, MAP3K20, HBEGF, TENM4, NR2F6, SLC25A42, IGFBP7, IFNK, CALML4, ABTB3, UST, LRIG3, ELL2, MYOT, NKAIN3, COL15A1,
MYH10, ZBTB7C, PREP, AMOTL2, AKAP7, IFNAR2, CCDC83, PAWR, CDKN1A, RCN1, PRICKLE1, SMARCD3, ELL, TEAD1, SCML4, GEMIN5, CASP7, GPR22, DGUOK, CRACDL, MYOCD, MDFIC, ANKRD28, PRPF6, SMCO4,
COMMD10, HOMER1, OPCML, GXYLT2, MYO1E, EGR3, TNIP3, NMUR2, TCF21, NHS, PCOLCE2, MRPL19, FGF2, CAMK2D, ANKRD55, AFAP1L2, SLC7A14, EML1, METTL2A, HAND2, TACR1, EEIG2, FBN2, MRC2, PLCE1,
SEMA4B, RHBDL2, TOM1L2, RMND5B, RAD51B, CNGB3, PCNX1, HMGCLL1, TAB2, SHPRH, KCNQ5, ZBTB40, TEFM, CXCL12, APPBP2, ST3GAL1, RAB43, SOX5, PARP16, TRIM32, SASH1, UTS2, DNM3OS, XPR1, KDM7A,
PTGFR, PAG1, SFTPB, ENAH, LMNTD1, CTTNBP2NL, ATP8B1, CLXN, FXYD6, ELP3, DLC1, RARB, RNF144A, LAX1, TMCC3, EDNRB, UVRAG, PAPPA2, FHIP2A, SMAD7, PLXNC1, LRRC61, SH3GL1, H2AC21, F2R,
PRIMA1, CLPX, CCNI, IRAK2, PRKCZ, SKAP2, UBL3, RBMS3, TRPC7, NRIP1, EPM2A, KIRREL3, RTN4, SCARB1, RHOB, SALL1, PPP1R21, ESR1, CTLA4, KRT86, HTR2A, ENO1, TMEM266, TPST1, GK2,
ATG4C, FAP, ADH4, INTU, C1orf210, LEKR1, ARHGEF10L, ZSWIM2, SERPINB1, PSEN2, SS18, ZFHX3, TECTA, CLCA2, CCDC68, MAN1A1, TBC1D22A, HERC1, GLCCI1, FSTL4, ADGRA1, TEC, B3GAT1, SLC31A1, FAHD2A,
RGS6, ANXA11, CHST9, ACSL5, RAB6B, CCDC80, CACNA2D3, RARA, USP7, SSBP1, SCYL1, MYO3A, DYRK2, PALM2AKAP2, TLL1, MUSK, SELENOK, MAML3, DPF3, KCTD4, PABPC1, USP4, ITGB5, ONECUT3, AHCYL2,
NT5C1B, RET, TCEAL9, CAPN5, ATP8A1, EVL, NKD2, SNED1, FGD4, CXCL9, SERBP1, IL12B, MEF2C, TENM3, SLC25A12, BBC3, ELN, TPRG1, RNASE11, EIF2S2, HMGCL, CA13, ARFGAP3, EDNRA, EPRS1,
XPNPEP1, S1PR1, LEMD1, FOXP1, SMARCA2, TG, NUDT7, TTLL2, PLSCR1, STEAP3, UBXN2A, SLC7A8, CDRT4, TMEM174, GPD2, LRRC17, EMB, CD82, ALG14, PI15, ASAP1, GRK3, DCLK1, MTHFD1L, HSD11B2,
CSF2RA, KLC1, KIF5C, CTU1, TENT4B, RFTN1, HHAT, MICAL2, HOXD8, QTGAL, TIMP3, MEGF11, ARID1B, PTBP1, ERVW-4, DHX16, COL6A2, KRAS, VLDLR, ETFB, HDHD5, MARK2, UTRN, PAPSS1, FNDC10,
EPC1, PGR, FBXW8, DGLUCY, TSHZ2, SLC28A3, C12orf71, SLC25A30, FOXK1, TAS2R1, BPIFC, DDAH1, PLSCR4, PRKCA, LIFR, SAXO1, NVL, SEC24B, KAZN, AP3B1, KCTD3, RAB30, S1PR3, MYO16, DUSP23,
CACNA2D1, TNKS2, CSF3, HMCN2, CDKAL1, B3GALT1, ZFAND3, ERCC6L2, PROK2, EDN1, PTPRD, PPIB, CMIP, MRPS22, MNMIP1, GPRC5D, SERP2, STXBP6, SYNDIG1L, MASTL, TSGA13, PDP2, ZNF827, PHLPP1, COL4A2,
KCNG4, POPDC3, TBC1D4, SLC35G1, KRR1, PKIG, ARAP3, LRCH1, ADGRD1, OTOS, TARS1, ANGEL1, H2AZ1, RNF7, GLI3, PLEKHA7, UBE4B, ZNF146, GALNT16, ASPG, SLC44A1, IMMP2L, PTPRU, TXLNB, KSR2,
FNDC3A, DMGDH, SRGAP2, SENP6, PLEKHA2, COL6A3, FAM53B, ACTBL2, ZC3H7B, CNTNAP1, PAK2, MRTFA, SRGAP1, ME3, PDE3A, GPX4, SLC25A26, PGRMC2, GTF2IRD2, ADD3, SLC38A12, DST, EYA2, PROM1, NPLOC4,
C8orf34, RERE, TTF2, MFN1, BTBD3, KLF2, MYO5B, MARK1, BFSP1, NCKAP5, MAGI1, TCOF1, EIF3L, LIMD1, ANTXR2, FBXW7, ROBO2, APLF, MYT1L, USP1, PANK2, CPXM2, SPSB1, ACACA, ALCAM,
CORO2B, RB1, PBX1, SLC9A8, KRT78, BMF, GPM6B, FOXB1, SC5D, PTPN1, HMGN3, RORA, GPR149, IGF1, DHCR24, SMARCA4, HIF1A, ASGR2, KCNK2, PPCDC, PLEKHA5, CSNK1G2, RXFP1, PRKCE, LTBP1,
INTS6L, PPFIBP1, PKN1, GGT5, ZNF507, THEMIS, ACAP2, GDF5, NBEA, KAT6B, KCNMA1, RAB44, FNDC1, ZNF496, LRRC49, CD83, NEGR1, LGR6, AMPD3, GLI2, SMTN, HSF2, CDCP2, MAP4, EGR2,
TWIST2, TLN2, STAT3, ITGA2, ESAM, COLEC10, SPTLC1, WWP2, DLGAP1, APCDD1, SCGB1A1, TMEM50B, MED13L, RBPJ, SLC25A33, TOP2B, POLR3B, ZNF366, UBE2V1, TIPE3, LONP2, FLRT2, IL1R1, HMBOX1, ZNF536,
TCF12, INF2, ADAM12, ANXA5, EPB41L2, VCL, DEPTOR, PPP1R12A, FNDC3B, DNAJC11, GPR157, ANXA3, RSPO1, CDC14A, DENND2A, CDH11, TMEM247, HDAC8, DOCK4, EGFR, KDM2A, MINAR1, SAMD4A, AKAP13, SPRY2,
DCN, CD180, COL3A1, LRIG1, ITM2C, CABIN1, EML4, KCNA1, WT1, ARHGEF17, PTGFRN, TRIP4, CUX1, MYL12B, RAI1, GAS6, GPR83, LYN, MYCBPAP, BCL7B, OLFML2A, PLEKHH2, TMEM86A, LEF1, CLMN,
DAPK1, TGFA, PLCL1, NRXN3, NFKBIA, F3, IGF2R, ADCY2, DNM3, EEPD1, RABEP1, KLKB1, ABCC3, TM4SF5, ELMO1, IL17RA, ARSG, ANTXR1, NUAK1, SFXN1, NLRP3, ITGA9, DCDC2, LSM4, COL8A1,
P3H2, LNX1, THBS4, APTX, SLC22A23, ROR2, SMOC2, IRF4, ECM2, LYPLAL1, SMYD3, DUSP26, STAG1, PFKFB3, SREBF1, NARS1, ADAMTS5, CAPN8, GUCA2B, RASGRF1, DPYSL3, FOXO1, FLNB, IRF8, UBB,
B4GALT5, CLDN14, SPRED2, CDH12, SLCO2A1, ULK4, WSCD2, MOXD1, CLEC16A, AREL1, TAMM41, ZP1, LRTM1, PPM1H, FZD8, VPS13B, TSPYL1, GALNT18, NME8, PRELP, LEP, PATJ, CSTPP1, TMEM229A, COL26A1,
GNPNAT1, IL6ST, ZNF608, ENTREP1, ROR1, SLCO5A1, CHMP1A, PCNX4, ABL1, CUBN, ENG, WDR81, FMNL2, LSM14A, INHBB, CTR9, HIBADH, VCPIP1, FRG1, KIFC3, WNT9B, PEX26, PXK, SPON1, ITGB1,
YBX3, LAMB1, TWSG1, UROC1, CCDC141, MBNL2, LRP1, TLE3, SPRED1, TEAD2, PTPRS, ZCCHC10, RASSF8, LIMS1, EXOSC2, RGL1, GUCY2GP, MORN3, TTC27, EGFL6, SLC35F3, RBP2, ARHGEF3, GADD45A, SIPA1L1,
AAK1, WHRN, SEMA6A, KANK1, FBXO32, ATG7, AHNAK, PWWP2B, DRD3, GDF10, SLC26A7, ZFP36L1, SLC8A1, CASP8, ABCA4, ANKRD44, NRAP, TGFBR3, FXR1, CREB1, SLC13A4, NEK9, ZC2HC1C, NID2, PTOV1,
STK24, ACTN1, BANF2, DRC11, SLCO2B1, MTA1, SGK1, SLX4IP, RALY, PPP1R2, LONRF1, ANGPT4, PON1, SLC16A2, ZFPM1, LHFPL2, RASSF3, ATP2B1, KCNT2, MYO5C, TCF4, RPS6KA3, ANO6, PID1, EGFLAM,
NME1, ADH7, RNLS, PCSK5, NTM, RALGPS2, MBNL1, MTSS1, STK35, SYNJ2, PRSS23, FEZ2, CACNA1D, COL6A5, EMCN, CAV2, RCAN2, MBD3L2, LRP4, STAC2, ID3, PTPN22, LMOD3, STMND1, ANPEP,
ANXA2, LPP, KSR1, SEL1L3, DRC2, CERS1, FAM163A, HIVEP1, IL1R2, CPSF6, NLN, ARHGAP28, EMILIN2, RFC5, LTO1, SNN, FBXO7, CASZ1, RAPGEF4, VPS37B, SEC13, OR6B3, NSMCE1, CHST11, SYNPO,
E2F3, COL4A4

Study: PMID:22446102
